# GOBP_DCMP_METABOLIC_PROCESS

Organism: Homo sapiens
Source: MSigDB 2026.2.Hs, GO biological process

dCMP metabolic process

Members (8):
CDA DPYD DPYS NT5C NT5C3A UPB1 UPP1 UPP2

Exact source: GO:0046063
